Organism: Homo sapiens
Source: Enrichr library Reactome 2022
Set type: genes taking part in a curated pathway
Resource: https://reactome.org/download-data

Genes (12):
- LCK (LCK proto-oncogene, Src family tyrosine kinase)
- CD86 (CD86 molecule)
- RNASE1 (ribonuclease A family member 1, pancreatic)
- CD28 (CD28 molecule)
- FYN (FYN proto-oncogene, Src family tyrosine kinase)
- GRB2 (growth factor receptor bound protein 2)
- VAV1 (vav guanine nucleotide exchange factor 1)
- PKN2 (protein kinase N2)
- PKN1 (protein kinase N1)
- CD80 (CD80 molecule)
- CDC42 (cell division cycle 42)
- ARHGEF7 (Rho guanine nucleotide exchange factor 7)

Gene set: CD28 Dependent Vav1 Pathway R-HSA-389359
